Gene set: Severe Intellectual Disability
Species: Homo sapiens
Database: Harmonizome dataset DisGeNET Gene-Disease Associations
Link: https://www.disgenet.org/browser/0/1/0/C0036857
Set type: disease
Association: gene-disease associations curated from genetic association studies
Measurement: genetic association by data aggregation from genome-wide association and other genetic association studies

Genes (425):
ABCC8, ACAT1, ACO2, ACOX1, ACSL4, ACY1, ADA, ADA2, ADGRG1, ADK, ADNP, AFF3, AFG2A, AGTR2, AHDC1, AHSG, AIMP1, ALDH5A1, ALG13, ALG14, AMMECR1, ANKLE2, AP1S2, AP4B1, AP4E1,
AP4M1, AP4S1, ARFGEF2, ARG1, ARHGEF2, ARHGEF6, ARHGEF9, ARID1B, ARSD, ARX, ASH1L, ASPM, ASXL1, ASXL3, ATIC, ATP1A1, ATR, ATRX, B3GALNT2, BCAP31, BCS1L, C12orf57, C2CD3, CACNA1D, CACNA1G,
CAMK2A, CAMK2B, CAMK2G, CASK, CC2D1A, CDH15, CDK5RAP2, CDK6, CDKL5, CEP135, CEP152, CEP63, CHD7, CHRNA7, CIP2A, CIT, CLCN4, CLIP1, CLTC, CNKSR2, CNNM2, CNTNAP2, COG5, COPB2, COX15,
COXFA4, CPAP, CPLX1, CRADD, CRBN, CSTB, CTBP1, CTNNA2, CTNNB1, CTNND2, CTSD, CUL4B, CYB5A, CYB5R3, CYFIP2, DAG1, DBT, DCHS1, DCPS, DCX, DDX11, DDX3X, DGKK, DLG3, DMD,
DMPK, DNM1, DNMT3A, DPAGT1, DYM, DYNC1H1, DYNC1I2, DYRK1A, ECHS1, EDC3, EEF1A2, EHMT1, EIF2S3, EML1, EPB41L1, EPC2, ERLIN2, EZR, FAR1, FAT4, FBXO31, FERRY3, FGD1, FGFR3, FGFRL1,
FKRP, FKTN, FMN2, FMR1, FOXE1, FOXG1, FOXP1, FOXRED1, FRMD4A, FRMPD4, FRRS1L, FTSJ1, FUCA1, GAMT, GATAD2B, GCK, GDI1, GEMIN2, GLI3, GMPPB, GRIA3, GRIK2, GRIN1, GRIN2A, GRIN2B,
GTPBP2, HCFC1, HDAC8, HERC1, HERC2, HMGCL, HNMT, HNRNPU, HRAS, HTT, HUWE1, IBA57, IGF1R, IL1A, IL1B, IL1RAPL1, IL6, IMPA1, INS, IQSEC2, IRAK1, ITPR1, ITSN1, KAT6A, KAT6B,
KCNE5, KCNH1, KCNJ11, KCNJ6, KDM5B, KDM5C, KIF14, KIF1A, KIF7, KIRREL3, KLHL7, KMT2A, KNL1, KRAS, L1CAM, L2HGDH, LARGE1, LARP7, LETM1, LINS1, LIPT1, LMAN2L, LYPD4, MAN1B1, MAOA,
MAP2K1, MAPK8IP3, MBD5, MBOAT7, MBTPS2, MCPH1, MECP2, MED12, MED13L, MED23, MED25, MEF2C, METTL23, MFSD2A, MGAT2, MID2, MRC1, MT-ATP6, MTFMT, MTHFR, MTOR, NAA10, NAGA, NAGLU, NALCN,
NANS, NCAPD3, NDE1, NDST1, NDUFA10, NDUFA12, NDUFA13, NDUFA2, NDUFA9, NDUFAF2, NDUFAF5, NDUFAF6, NDUFS1, NDUFS2, NDUFS3, NDUFS4, NDUFS7, NDUFS8, NDUFV1, NDUFV2, NELFA, NEXMIF, NFIX, NHERF2, NIN,
NIPBL, NKX2-1, NKX2-5, NRXN1, NSD2, NSUN2, NTRK1, NTRK2, OFD1, OPHN1, OTUD6B, PAH, PAK1, PAK3, PAX8, PCDH19, PDHA1, PDX1, PET100, PEX1, PEX5, PEX6, PEX7, PGAP1, PGAP2,
PGAP3, PHC1, PHF6, PHYH, PIGC, PIGL, PIGO, PIGV, PIGW, PIGY, PLEKHG2, PNKP, POGZ, POMGNT1, POMT1, POMT2, PPM1D, PPP1R15B, PPT1, PQBP1, PRMT7, PRSS12, PTCH1, PTCHD1, PYCR1,
PYCR2, RAB18, RAB39B, RAB3GAP1, RAB3GAP2, RAC3, RAD21, RASGRF1, RB1, RFT1, ROGDI, RPS6KA3, RSRC1, RTTN, SARS1, SASS6, SATB2, SCAF11, SCN1A, SCN2A, SCN8A, SDHA, SEMA5A, SETD5, SHANK2,
SHANK3, SHC2, SHROOM4, SLC13A5, SLC16A2, SLC19A3, SLC1A4, SLC25A1, SLC26A4, SLC2A4RG, SLC35A2, SLC35A3, SLC35C1, SLC45A1, SLC6A17, SLC9A6, SLC9A7, SMARCA2, SMARCB1, SMC1A, SMC3, SMOC1, SNAP29, SNX14, SOBP,
SON, SOS1, SPTAN1, SRD5A3, SRGAP3, ST3GAL3, ST3GAL5, STAT3, STEEP1, STIL, STXBP1, SUCLG1, SUFU, SURF1, SYNGAP1, SYP, SZT2, TACO1, TADA1, TADA2A, TAF13, TBC1D20, TBC1D23, TBX1, TCF4,
TCTN1, TECR, THOC2, TIMM50, TMEM107, TMEM231, TMEM237, TMEM67, TMEM70, TNIK, TPO, TRAPPC14, TRAPPC6B, TRAPPC9, TRIP12, TRPV4, TSC1, TSC2, TSHB, TSHR, TSPAN7, TUBA1A, TUBB1, TUSC3, UBA5,
UBE2A, UBE3A, UBE3B, UNC80, UPF3B, UQCRQ, UROC1, USP27X, USP9X, WARS2, WASHC4, WDR62, WDR73, WDR81, WIPI2, XPA, ZC3H14, ZDHHC15, ZEB2, ZIC1, ZNF41, ZNF711, ZNF81, ZNHIT3, ZSWIM6
